Cicada flammata: curated Gene Ontology annotations
Source: UniProt-GOA
Evidence codes: IDA direct assay; TAS traceable author statement

defense response to fungus (biological process, GO:0050832)
- P83282 (Cicadin): involved in, IDA PMID:11814612

positive regulation of cell population proliferation (biological process, GO:0008284)
- P83282: involved in, TAS PMID:11814612
